Phenotype: tela chorioidea
Species: Danio rerio
Database: ZFIN single-gene phenotypes, by affected structure or process
Description: Portion of tissue that is part of the primitive meninx which forms a fold, roofing a ventricle of the brain and supporting the choroid plexus.
Identifier: ZFA:0000447
Parent terms: is a anatomical entity; is a portion of tissue; part of primitive meninx
Aspect: zebrafish anatomy

Genes whose perturbation gives this phenotype (2):
- mib1 (MIB E3 ubiquitin protein ligase 1): (mislocalised) mib1<tfi91/tfi91>; sqet33e20Et ZDB-PUB-080908-11; (morphology) mib1<tfi91/tfi91>; sqet33e20Et ZDB-PUB-080908-11
- smo (smoothened, frizzled class receptor): (cell decreased amount) smo<b641/b641>; sqet33e20Et ZDB-PUB-080908-11; (morphology) smo<b641/b641>; sqet33e20Et ZDB-PUB-080908-11; (decreased size) smo<b641/b641>; sqet33e20Et ZDB-PUB-080908-11; 2 more
